Gene list: BL2754 (LCOR)
Species: Homo sapiens
Database: Harmonizome dataset NURSA Protein Complexes
Set type: protein complex
Association: protein-protein complex associations by identification of protein in complex recovered using IP-MS
Measurement: protein complex by immuno-precipitation followed by mass spectrometry

Genes (312):
FUBP1 DEK CDC73 RAB37 ACTB SNRPB NPM1 SFPQ SNAP91 POLR1G HNRNPU HNRNPA0 TOX4 CPSF6 KLHL7 TUBA1C RALGAPA2 ZSWIM9 PFKP PLS1 RUVBL2 HNRNPH1 RSF1 RPL30 ARID1A
PHF8 SUPT16H PRDX1 GTF2IRD1 SNRPF MKI67 CUL5 RCOR3 C4B HCFC1 NMNAT1 KIF2C TRIM28 TRPS1 NOLC1 SEPTIN2 FLNA ACTG2 MATR3 P3H3 PCBP1 SAR1A UBA52 NONO TRIP13
GEMIN6 RPL31 DDX20 PCBP3 SMC3 PUF60 PRKDC UBAP2 CAPG SEPTIN9 SEC13 POLR1A RFC5 NAB2 HNRNPF GAPVD1 TBL3 TRIM16 MAN2C1 POLR1B DCD SRP14 FHL2 PRPF8 HLTF
EXOSC9 CCT2 DBI RPS25 SNRPE NHP2 SNRNP200 UBTF NDRG1 SAMD1 TXN CHD8 GAPDH ENO1 MAGED2 PRPF4 PBRM1 ELAVL1 SUB1 SMARCE1 CD320 FN1 SMARCC2 H2BC10 NOP58
GEMIN4 RPLP1 DDX39A NAT10 CLTC TCOF1 FHL3 POLR1E RPL7 BAZ1B RANBP2 HSPA1L CBR1 CSTF2T FASN IPO7 RPS19 CUL2 NOP10 SPTAN1 DDX19A SMARCC1 IQGAP1 LCOR TOP2A
VIM DDX27 INTS1 SYNE2 BLMH BAG3 MECP2 SBSN RFC1 CCT6A SEPTIN11 EEF1A1 HIP1R RUVBL1 NOP56 TRIM21 U2AF1 HSPB1 RBBP4 CTSD WDR24 PHGDH CLASP1 PPP1CB EIF4A1
RPRD2 INCENP RFC4 IPO8 RFC2 CSTF3 C4A TOP2B XRCC6 FLYWCH2 ABCF1 TOP1MT CLCF1 PTBP1 EIF4A2 MYPN CHD5 SART1 DDX17 HSPA1A GTF3C1 SNRPD3 TRIM33 LRRFIP2 SPTBN1
MED20 DDX21 PDXDC1 RPL13 MDC1 TUBA3E EEF1G TOP1 RIF1 DDX5 TUBB2A PABPN1 SSRP1 SYNCRIP YWHAG CSTF2 MTHFS CDC5L KHSRP CPSF3 TUBB4B KPNB1 NUMA1 CCAR2 HNRNPLL
JUP RBM26 EXOSC10 GCN1 NEXN H2BC13 LMNA PPIB UBQLN1 EXOSC2 LHX9 RBM25 LRRC40 MYO18B DARS1 RBM28 CARD14 DSP SMN1 PABPC4 WRNIP1 UBC LIG3 TUBB3 TJP1
HNRNPM EIF4A3 TUBB7P HSD17B4 STAT3 BLM RAVER1 PCMT1 CSNK2A2 CSTF1 EMC1 PRPF40A SMC1A TARDBP GEMIN5 SPATA31E1 SERPINB3 RPLP0 DSG1 HSPA5 DDX3Y HSPA6 SRP54 GTF2I CTR9
LEO1 HSPA2 RALGAPA1 ELOA EIF2S1 EXOSC6 POLR1C CRBN DDB1 PACSIN1 PAF1 HSPA1B RBBP7 FLNB POLDIP3 RBM17 ACTL6A DNM2 IPO5 APLP2 ANLN SMARCA5 PPP1R13B DNAH5 CCT8
WIZ SMN2 CPSF7 KDM1A PCBP2 HDAC1 TUBB RALGAPB POLR2H EIF5B CYP2W1 HSPA8 UBAP2L AHNAK GATAD2B MIOS RFC3 UBR5 PARP1 PRDX4 NOL9 TPR FABP5 ALYREF EEF1A2
HSP90AA1 HSP90AB1 TUBB6 NPEPL1 FLG2 MSH6 HNRNPK SYMPK SMARCB1 TRIM16L MAD1L1 HRNR
